response to anoxia
Rattus norvegicus, Gene Ontology annotations

Any process that results in a change in state or activity of a cell or an organism (in terms of movement, secretion, enzyme production, gene expression, etc.) as a result of a stimulus indicating a decline in oxygen levels to trace amounts, <0.1%.

Identifier: GO:0034059
Synonyms: response to anoxic stress
Parent terms: is a response to stress; is a response to decreased oxygen levels
Child terms with annotated genes: cellular response to anoxia (5)
Aspect: biological process
Evidence codes: IEP expression pattern; IMP mutant phenotype

Genes annotated directly (3):
- Ccn2 (cellular communication network factor 2): involved in, IEP PMID:18929865
- Oxtr (oxytocin receptor): involved in, IMP PMID:18655887
- Casp12 (caspase 12): involved in, IEP PMID:17083921

Further genes annotated to more specific terms (5):
- Hif1a (hypoxia inducible factor 1 subunit alpha)
- Pdcd10 (programmed cell death 10)
- Eef2k (eukaryotic elongation factor-2 kinase)
- Mir499a (microRNA 499a)
- Cftr (CF transmembrane conductance regulator)
